microRNA set: Boreoeutheria
Species: Mus musculus
Database: miEAA, MirGeneDB node family precursor

microRNAs (1):
mmu-mir-370
